# 19658189-TableS8d

Organism: Homo sapiens
Source: Harmonizome dataset GeneSigDB Published Gene Signatures
Set type: PubMedID
Association: gene-PubMedID associations by PubMedID of publication reporting gene signature
Measurement: association by data aggregation

Genes (83):
ABCC8, ABCC9, ATP1A1, ATP1A2, ATP1A3, ATP1B1, ATP1B4, ATP2A2, ATP2B1, ATP2B4, ATP5F1A, ATP5F1C, ATP5F1D, ATP5MC1, ATP5ME, ATP5PB, ATP5PD, ATP5PF, ATP5PO, ATP6V1D, ATP6V1G2, CACNA1C, CACNA1G, CACNB1, CACNB2,
CCL8, COX17, HCN1, HCN2, HCN4, HEPH, ITPR1, KCNA4, KCNA5, KCNAB1, KCNB1, KCNC3, KCNE2, KCNH2, KCNH3, KCNH7, KCNIP2, KCNIP4, KCNJ10, KCNJ11, KCNJ2, KCNJ4, KCNJ5, KCNJ8, KCNMB1,
KCNQ1, KCNT1, KCNV2, KCTD12, NDUFA9, NEDD4L, NNT, NUDT9, PLN, RHAG, RYR2, SCN1B, SCN2B, SCN4B, SCN5A, SFXN4, SLC12A7, SLC22A16, SLC30A2, SLC30A3, SLC31A2, SLC39A8, SLC41A1, SLC4A4, SLC5A1,
SLC6A8, SLC8A1, SLC8A3, SLC9A9, TRPC1, TRPC3, TRPC5, UCP3

Study: PMID:19658189
Link: http://genesigdb.org/genesigdb/signaturedetail.jsp?signatureId=19658189-TableS8d
